Organism: Homo sapiens
Source: Harmonizome

PMC2900889__F8: CCS, CS, SOD1
  Possible fates of disulfide reduced SOD1 in the G93A/CCS mouse (Pathway Figure Optical Character Recognition, )
PMC2928307__F1: FAS, GLA, LOX
  Plastids play a central role in the generation of wounding and herbivory induced signals (Pathway Figure Optical Character Recognition, )
PMC2646147__F6: CPD, POLK, POLN
  A model for three pathways of TLS in mammalian cells (Pathway Figure Optical Character Recognition, )
PMC2855202__F3: GSK3B, OGT, PDK1, PTEN, SP1, VAMP2
  Cross-talk between the hexosamine biosynthesis pathway, O-GlcNAc modification of proteins, signaling events downstream of insulin action, and glucose-induced adipocytokine secretion (Pathway Figure Optical Character Recognition, )
PMC2975490__F1: APC, LRP5, LRP6, NLK, ROR2
  Wnt-Related Molecules and Signaling Pathway Equilibrium in Hematopoiesis (Pathway Figure Optical Character Recognition, )
PMC3092286__F1: PDK1, PTEN, RHEB
  Nonlinear signaling through the PI3K-Akt pathway (Pathway Figure Optical Character Recognition, )
PMC3199966__F1: DES, GPAT3, PC, PEMT, PGP, SMS
  Schematic biosynthetic pathways for the major phospholipid (Kennedy Pathway) and sphingolipid classes biosynthesized in mammalian cells and observed in MALDI IMS of mammalian tissues (Pathway Figure Optical Character Recognition, )
PMC2997522__F2: CD4, CXCR4, SMO
  Novel Therapies Against Aggressive and Recurrent Epithelial Cancers by Molecular Targeting Tumor- and Metastasis-Initiating Cells and Their Progenies. (Pathway Figure Optical Character Recognition, )
PMC2634101__F1: CDC42, GC, PTEN
  Model summarizing some of the pathways described in this review leading to chemotaxis and cell motility (Pathway Figure Optical Character Recognition, )
PMC2777795__F2: CLOCK, NAMPT, SIRT1
  Negative-feedback loop linking NAD+/SIRT1 with the Clock network (Pathway Figure Optical Character Recognition, )
PMC3125348__F6: ARF4, EBF2, MKS1
  Co-expression network of the ET biosynthesis and signaling pathways (Pathway Figure Optical Character Recognition, )
PMC1856802__F5: BCL9, CDH1, FER, FYN
  Canonical Wnt signalling pathway and its APC partner in colon cancer development (Pathway Figure Optical Character Recognition, )
PMC2930269__F2: ABCB1, ABCG2, CD47, MGMT
  CSCs drug resistance methodology (Pathway Figure Optical Character Recognition, )
PMC2215765__F1: CD14, IL1B, IRF3, LBP, MYD88, TNF
  Schematic overview of the LPS TLR4 signaling pathway (Pathway Figure Optical Character Recognition, )
PMC2762943__F3: BAX, E2F1, FAS, MDM2, MYC
  P53 pathway (Pathway Figure Optical Character Recognition, )
PMC2999349__F3: PLCB1, PPP2R2B, PTPRD, PTPRG, RDH16
  Location of 2,4DNT impacted genes in the pathway association network (Pathway Figure Optical Character Recognition, )
PMC3243079__F2: FOS, JUN, MMP2, MMP9, SRC
  Non-genomic ERA pathway (Pathway Figure Optical Character Recognition, )
PMC1143566__F4: APC, CDC42, DAAM1
  Schematic diagram for the Wnt signaling pathway (Pathway Figure Optical Character Recognition, )
PMC3046768__F2: DNA2, FEN1, GRP
  Schematic of the base excision repair pathways present in mitochondria (Pathway Figure Optical Character Recognition, )
PMC124938__F7: KL, MTOR, SRC
  The proposed c-Kit signal transduction pathway in PGCs (Pathway Figure Optical Character Recognition, )
PMC2840045__F1: HMGB1, TLR2, TLR4
  Innate immune responses in allotransplantation (Pathway Figure Optical Character Recognition, )
PMC3206202__F9: BAD, BAX, TRA
  Expression Profiling Reveals Differential Gene Induction Underlying Specific and Non-Specific Memory for Pheromones in Mice (Pathway Figure Optical Character Recognition, )
PMC2911411__F3: AFP, ELANE, HBB, MYH4
  Network analysis of BAL proteome changes under baseline conditions (Pathway Figure Optical Character Recognition, )
PMC2230095__F8: BRAF, GAP43, TF
  Proposed model for the cAMP-dependent signaling events involved in the neurotrophic actions of PACAP-38 on SH-SY5Y cells (Pathway Figure Optical Character Recognition, )
PMC2729336__F3: BARHL2, FOXN4, ISL1, NEUROD1, PROX1, SIX3
  Transcriptional control of HC and amacrine cell development (Pathway Figure Optical Character Recognition, )
PMC3248020__F9: CDH1, GSK3B, S100A7
  Schematic representation of S100A7-mediated signaling that inhibits proliferation and motility in ERA+ breast cancer (Pathway Figure Optical Character Recognition, )
PMC3129465__F2: CCL26, CRLF2, FLG, TGFB1, TSLP, WDR36
  Genetic dissection of eosinophilic esophagitis provides insight into disease pathogenesis and treatment strategies (Pathway Figure Optical Character Recognition, )
PMC2718747__F10: EGF, EGFR, GATA3
  A model of EGF/EGFR-induced inhibition of a Luminal-A phenotype in MCF-7 cells (Pathway Figure Optical Character Recognition, )
PMC3122626__F8: CMKLR2, GPR4, TPK1
  Comparison of cAMP-PKA and MAPK signaling cascades in C (Pathway Figure Optical Character Recognition, )
PMC3185585__F1: ARF1, ART1, GBF1
  Remodeling the cellular secretory pathway to support enterovirus replication (Pathway Figure Optical Character Recognition, )

Collection: PFOCR Pathway Figure Associations 2023
